negative regulation of long-term synaptic potentiation (GO:1900272)
Mus musculus, miEAA, GO Annotations mature

microRNAs (1):
- mmu-miR-30b-5p
